Organism: Homo sapiens
Source: Harmonizome dataset Roadmap Epigenomics Cell and Tissue DNA Methylation Profiles
Set type: cell type or tissue
Association: gene-cell type or tissue associations by differential methylation of gene across cell types and tissues
Measurement: DNA methylation by bisulfite sequencing, MeDIP-seq, or MRE-seq

High dna methylation (1515):
RAD51B, SETD7, MC2R, PTPRU, ANAPC16, KCNQ4, SPRY4, SKAP2, BLOC1S5-TXNDC5, LOC728743, ZC3H12D, TLCD4-RWDD3, DHX37, AMMECR1, RABL6, LOC643542, LOC641367, ITGA3, FZD5, SQSTM1, EBPL, AKR1C1, CREBZF, TMEM37, TRAF2,
ITFG1, MED4, CNTNAP2, RAB5IF, FANCD2, LHX2, MECP2, DCAF12L1, IER2, WDR13, IMPDH1, MIR4656, IGF2R, DGUOK, CYP4F2, VPS9D1, FRMD3, BAMBI, DAGLA, DCPS, IL22RA1, CHEK1, CCDC33, TUBGCP6, ODAD1,
SYNE1, DUSP9, CPNE2, RPL23AP53, GOLGA8IP, ASS1, SLC38A12, NLGN2, LOXL2, TAL1, EIF3B, DYNLT1, RPGRIP1L, UBR5, EEF1B2, NAIF1, SHOC1, RBCK1, CPPED1, PABIR3, CALCOCO2, EPHX4, MSI2, TSPAN16, TLL2,
SLC6A8, MAGI2, DENND11, CWC25, GBX2, LINC00927, BTNL8, ARAP1, CAB39L, HOXD4, SLC1A7, DCLK1, FAM222B, TSPO, ZNF204P, AURKB, GLB1L2, DBH, KANK3, IGDCC4, SACS, LPO, STARD8, HDAC6, ITPR1,
MLXIPL, PCDHGC5, PIP5K1P1, DOCK1, SNAPC4, SNX24, KCNE5, STX2, LRP1B, ECE1, EEF1DP3, BLOC1S5, IGF1R, ZSCAN18, WRAP53, CHD3, BCR, CRYL1, ELOVL2-AS1, PLEKHB2, LCP1, SYNPR-AS1, CD164L2, ZNF804B, CELF6,
CARD19, ADAMTS16, SLC35G1, KL, MIR548H4, LYPLA1, SYNPR, NRBP2, HK3, SLC10A3, PPARA, GET3, ALDH16A1, CDH8, REREP3, RAC3, LOC100130987, CETP, NOTCH3, SCAMP1, TMEM74, RREB1, C1QB, SPMIP6, MT1IP,
ITIH3, NSMF, STING1, RANGAP1, LINC00301, PLK1, FAM3C, LIMS2, HBE1, ZNF100, E2F4, KRT42P, WIPF2, ANGEL1, USF3, LTBP4, TTC28-AS1, CFHR3, DCUN1D2, UNC5CL, TSPYL2, FPGS, NDUFAF2, SH3RF1, CAPN2,
GFM2, NT5DC4, HOXC4, SPOCK2, PHETA1, PCDHGC4, LINC00957, UNG, KCND1, TUBA3D, TRIM60, DIO3, PCBP4, ATPAF2, SERPIND1, ESRRG, ZNF429, SLC16A11, PITRM1, HMGB3, MYO5B, PAX5, MTOR, MYO1B, OIP5,
TENM4, SAMD10, FMR1-AS1, ANKRD24, FOXF2, EPHX3, PJA1, ZNF653, DLEU1, TOB2P1, PAK6, ATP6AP1, SLC7A6OS, PHF24, TIMP2, ZNF597, ARHGAP27P1, ZNF276, XIAP, PRKACG, ISCA1, BOD1L2, LYAR, BCL11A, SOX9,
C1QBP, NUMB, ANK2, IL12RB2, RAI2, PCSK1N, MAP3K1, ANKRD27, CA10, IKZF2, BCAS4, FOXB2, GPR50, DLG3, ARID3C, GNAL, FSD1L, C4orf36, MAPK7, NXPH4, TMSB4X, TMC4, PIGX, REM2, TLR5,
LAS1L, LOC441242, TUBB4A, ADD2, TMEM47, EGFL6, GAB3, ENC1, NPAS1, MED17, RBM27, MARCHF10, AR, LRRC56, TSR1, LOC100288123, RASD2, GPRC5A, GCNA, D2HGDH, MCTS1, ABCC8, HOTAIRM1, NR5A2, ELOVL5,
GALNT1, APBB2, CHRDL1, COL27A1, RABGEF1, ANKRD20A9P, CDC123, OTX1, HAND2, PIH1D1, SPESP1, PSMA7, C20orf203, NDUFA13, SDC2, TMEM235, AP1M1, YEATS4, ILDR2, IL36R, GBX1, INSYN2A, QNG1, RPL21, PGK1,
TBCK, GSG1L, ANXA7, RNASEH2C, KPNA3, TLR2, PATZ1, ZNF185, RANBP17, HDGF, PGCKA1, DNAJC1, TAFA1, USP30-AS1, MAPT-AS1, ZNF317, ADAM11, KCNK1, ACTL9, RAPGEF5, SFTPC, POLQ, EN1, SOX12, MFRP,
PROM2, MIR9-2HG, VPS26C, SPINT1, ARHGAP39, SCAPER, SLC60A1, MAEL, LIF, BASP1, GOLM1, JSRP1, CEP70, PCLO, MMGT1, PLXNA3, EHHADH-AS1, LOC646762, USP30, ZNF385D, ALX3, HLCS, C1S, RAPGEF4, PCDHGC3,
DLX3, DGKE, SCN2A, CADPS2, POU2F3, CAMK2N2, SCMH1, CAMTA1, ZBTB33, VWA3B, UBP1, CLCNKB, ZNF496, SCML1, TNFSF9, FAM199X, FZD1, PLEKHA5, CCDC171, LDLRAD2, DDN, IKBKG, GPR135, PPP1R3F, CCSER2,
PP14571, TSPAN7, ZDHHC22, POU5F2, WDR25, BRCA1, PPP1R9B, VBP1, AVP, QRSL1, SERGEF, ZFP69, RTF1, HIF3A, RASGRP4, LOC100506844, RTL8B, NUAK1, TAF8, LOC285484, KATNAL2, DLGAP1-AS3, STAG2, LPAR2, EXOC6B,
ISM1, MLPH, BMPER, NFE2L3, DERL3, CMTM6, ABHD17B, EFCAB5, FAM181A-AS1, BARX1, RAB9B, AGAP3, MBNL2, ZC3H8, COL16A1, THTPA, ZFHX2, MAGEL2, COXFA4L2, VPS54, NDUFA10, REL, SSR4, HDGFL1, HK2,
NKX1-2, HOXC5, KLK8, TBC1D24, DENND6B, FAM169A, DENND3, MAST4, TBC1D1, KIAA0513, KLK9, SHROOM2, PIN4, WARS1, HCN3, PPP1R36, LYPD4, ADAMTS5, B4GALT7, TRIM36, ACVR1B, LINC00954, TLX1NB, TMEM254-AS1, CADPS,
CCNI2, TRIM67, TBX2, IL17RD, PI4KA, SEPTIN7P9, PRPH, RTL8A, OXT, GGT1, LOC646999, SKOR1, PARD6A, LAMC2, MATN2, PLCB1, BEND6, YY2, UPF3A, LOC649133, DPY19L1, KCNQ5, POLN, EXT1, ZFP36L2,
INPP5F, AMT, NICN1, B4GALNT1, USPL1, PLXNA1, SLC26A9, HNRNPH2, EPOP, LAD1, DLL1, GIPC1, MMS19, KAT7, PAIP1, MAGIX, ANKMY1, ZNF592, PAK1, ANKRD26, SPPL2B, DRD4, KDM3B, FBLN7, TBX1,
POLR2F, SLF2, PHF11, INPP5B, TTC39B, VWCE, IRX3, ARID4B, FOXD4, TBC1D9, SCML2, UBXN2B, MIS12, PLAT, SLC25A3P1, ARSD, B3GALT4, CACNA1G-AS1, RGS19, HOXA11-AS, SLC12A8, TUBB4B, YWHAZ, PCNX1, POF1B,
TNFRSF10A, SF3A2, MARS1, TMEM8B, ERCC2, RASSF8, RASSF8-AS1, MPDZ, TMEM161B-DT, PRR5, XIRP2, ZPBP, NDUFA1, ST6GALNAC6, LAG3, PAK6-AS1, STAB1, POU4F1, MICAL3, LAMA4, SLC25A43, EFCAB13, ADI1, CCT6A2P, PCYT1B,
SLC25A53, BRME1, HCN1, PGRMC1, HTATSF1, GARIN5B, CPAMD8, IGF2-AS, GRWD1, FOXO4, LARP1, AKR1C3, CNGA4, EPS8, SLC16A12, TNFRSF1A, PYDC1, FSD1, SGCG, C2CD4A, CPSF7, ERLIN1, RHOD, G2E3, TIAM2,
SF1, NEXMIF, FAM43B, IRX4, RAB2B, KDM3A, SEPTIN6, PDRG1, CLK2, KIF18B, SESN3, CRB2, BYSL, RUFY1, NOL4, ARHGAP17, WDFY3, NDUFB2-AS1, NDUFB2, STYXL2, CDK5R1, LOC339166, MBTPS2, CACTIN-AS1, NEK5,
ASL, ATP13A3, ADCY10, ZNF281, ADAD1, EMX2, SON, DECR2, VCF2, CLTB, USP41P, CHMP3, PRDM12, TMEM131, KRTAP5-AS1, PRX, GCAT, PPP4C, ARFGAP3, PRR7-AS1, DIRAS2, TRMT2B, C15orf40, TFE3, LOC155060,
USP8, ASAP3, SNX29, BMAL2, NRN1, GAPDH, USP27X-DT, CDPF1, SP3, RNF34, SH3PXD2B, TGM7, PNMA3, DUSP8, FAM171A2, KLHL13, RPS6KA5, H1-8, CDX2, HSBP1L1, NDRG2, PITRM1-AS1, LOC400685, SPTBN5, TLX1,
PEX14, TMEM238, POMGNT1, BCOR, MEST, HIC1, HIF1AN, CHCHD2, LAMA1, SLC25A5-AS1, ZSCAN20, FTX, TNFRSF10D, MRPL38, INTS14, MIR718, CATSPER2P1, COBL, RAB39B, BCL2L12, ATP10A, C1GALT1, PLEKHA6, TMEM117, COMTD1,
MROH6, DEF8, GLS, WASF1, MYT1, PTPN11, TRIM65, ANKRD26P1, HIVEP3, FABP5, FAM107B, SLC16A10, ESX1, GATA3-AS1, SHOX2, CNN3, CYP27B1, CD59, NDUFV3, RGCC, GOLGA4, TENT5B, LOC100128714, DNM1P35, IGF2,
MIR4673, GPI, SLCO5A1, VPS37D, VARS2, ZSCAN32, ZFP64, DACH1, MT1G, USP6NL, ELOA, SEC23A, RYR3, DKC1, STX7, YJEFN3, MED15, LZTS3, TMEM242, RALB, ZNF674, ZNF674-AS1, UBQLN2, UPP1, AP1S1,
AFF1, LRRFIP1, ENO1, ZNF610, CHST10, SCO2, PIP4K2C, ERMAP, RPN1, PEA15, FOXP4, KCNK13, TAB1, CADM4, SSX2IP, MRGPRE, FGF11, C21orf91, GRTP1, ASGR1, EPB41L2, ERBB2, ZNF32, FMR1, IGDCC3,
RFLNA, KCNIP1, USP32, LY6E, GIPC2, FGFRL1, SLC66A3, IQCF1, PIK3CA, OSR2, PTPRQ, SUCLG2, RABEPK, SLC22A20P, RPS16, SRGAP1, LOC100132215, OSR1, FZD2, LRRC37A4P, RFNG, LOC401463, ATG4B, FHL1, RSF1,
SIX6, HAUS7, HIVEP1, NAMPT, TGFA, MT1A, NR5A1, GPKOW, NSUN7, STOX1, KCNMB4, IRS2, SLC20A1, RAB3A, STK25, LOC284865, DDX3X, RTEL1-TNFRSF6B, POLR3B, E2F5, RAPGEFL1, HOXA-AS3, AFG2A, B3GNT4, PDIA5,
SOX10, CROCC, ZNF555, RNF103-CHMP3, ESCO1, CKB, KISS1, RTL4, ARHGEF9, BEX5, FGFR3, FAM156B, B3GAT3, UXT, CRIP2, MEIS1, RINL, GPX1, FBXO2, CDC42BPA, PKD2, ME3, AJAP1, H3-3A, NBR2,
VPS37C, TNNC2, ARHGAP6, CACNA1G, KLHL8, UBL4A, GPC2, NOS2, HSPBAP1, LINGO2, ZYX, ARL2-SNX15, KMT5C, PRR18, ANKEF1, HMBS, RGS10, UPF3B, ZNF41, TRIM11, KCNA2, NUP62CL, EPHA7, ADAMTS12, SGMS2,
RPUSD1, MTMR6, KCNH5, MRGPRF, TEX29, TRAPPC8, MEIS2, PPP1R7, COLGALT1, KIFC2, LINC00526, SNX25, HS6ST2, MLYCD, HTRA1, L3MBTL4, ERRFI1, CISD3, MIR7-3, MIR7-3HG, PPP1R1A, SLC4A4, ZDHHC9, EZH2, ATG13,
MED12, NTMT2, DUSP5, MSX2, FAH, TUBA1B, NRBP1, DZIP1, CCDC175, PDXK, CLEC3B, PABPC1, SPEN-AS1, ALX4, LRRC10B, COIL, MOCS3, PTGER2, RTEL1, MAGED2, LRFN2, LDB3, JOSD2, SLC25A5, ACADS,
CHST3, TMEM105, MAGT1, MYO15A, OLFM3, PKD1L2, KCNN1, MYO1F, WSCD2, CNTNAP4, SYT12, CFDP1, PRKG2, TMEM59L, CAST, KATNBL1, RET, RAD54B, IGFBP7, TTC31, SLITRK4, DNAH11, CDK20, PTPRO, NPTX2,
MAP4K2, NIPAL2, PRICKLE1, MAFF, ATP2B4, UNC13C, AIRN, LOC643339, G6PD, TMEM63C, SPIN2B, GPR15LG, EPS15, GRASLND, HOOK1, SCN5A, VCL, WNT6, FZD8, NKX2-3, PRKD2, F11R, COPRS, KDSR, GUCY1A2,
BEX1, SAT1, KLHDC4, CDR2, SOX3, TIMM17B, SRSF12, CLEC16A, CSMD1, NELL1, RRAGB, POU3F4, NUDT10, TNFAIP8, PCYOX1L, HMG20B, MAPT-IT1, CRIP1, HOXA13, CDKN2A, BTG3, COL22A1, WNT5A, PLXNB2, CMC4,
ARFGAP1, MTCP1, TADA3, MID1IP1, FLJ39080, FHL2, L1CAM, CTSA, ACSF3, RNF38, DNASE1, GNG4, F8, TP53INP2, FUNDC2, TMCO1, TAFA3, NUDT11, LINC00623, LOC100507377, RHO, CD226, ANKRD39, INTS6, CABLES1,
MEF2B, PHF6, SLC35A5, TSR2, ADGRB3, PARM1, ZC3HAV1L, JAKMIP1, NLE1, LRRC8C, MIR3663, DNAI3, IER5, CRELD2, TAFAZZIN, PPP2R2C, PDLIM1, TMEM91, ZNF552, ZNF337, UPB1, PPP4R2, ISL1, PRSS56, ADCK2,
NPB, RTL10, RPSAP52, SPMIP8, TMEM86B, PHETA2, CBR3-AS1, IGHG1, FBXW7, BMP15, CD300LG, PYGO1, HOXB5, LINC00523, CCT6A3P, LINC00598, ULBP2, DCXR, DST, P2RX1, LOC285626, LINC00869, PSMG4, GPC3, LOC100130992,
VEZF1, TSPAN18, AKAP11, SCT, XK, DIRAS3, USP11, ZNF697, GALNT2, GRM7, FOXF1, STARD10, IFT88, ANAPC1P1, RNASEH2B, RNASEH2B-AS1, SLC34A1, RGPD1, MCFD2, SLC9B2, EN2, SLC6A12, VENTXP7, MCHR2, CSMD3,
ZSWIM4, COL15A1, CHRM1, MDGA1, LOC440311, LTBP3, RAMP2-AS1, IL11, C6orf136, MID2, UBE2J1, FOXD2-AS1, ARMC5, PADI1, MAML2, SLC45A4, UBE2MP1, B3GALT5-AS1, TMSB15B, COPS7B, UBE2Q1, FGF13, ZNF639, MIR3960, SMYD4,
PLA2G4C, CHST5, TIE1, NDUFAF8, IQSEC2, FBP1, PCOLCE, TCF21, OTOS, DUSP2, KCTD10, MT2A, BEX4, AEBP2, TCEAL1, TNK1, SPTY2D1, B3GALT5, NUFIP2, SP110, BDNF, INTS6L, DLGAP5, MIR199B, MIR3154,
DIABLO, MRGPRX2, NADSYN1, MAP3K10, ULK4P3, DCAF6, MPC2, ESAM, EMB, ZNF879, PCDH1, YIF1B, RPGR, RALBP1, EFNA4, CD47, HASPIN, GRK2, OTUB2, LRCH3, HEXD, SELENOT, APOBEC3A_B, FANCB, MOSPD2,
MTMR8, PODN, LOC654841, GAGE10, TAS1R1, MEX3A, TNFRSF13B, HOXD3, ELOA2, NGEF, RTL8C, ITPKA, MPRIP, PABPC1L2A, RUNX2, KANK4, SND1, MAPKBP1, EPHA10, PDCD11, BLVRB, SNAR-G2, SLC15A3, PTGES2, OOEP,
SLC35D4, ALG13, PLIN1, LRRK1, SASH3, AGPAT5, PSEN2, EHMT2, NCS1, NR4A3, MAPRE1, L3MBTL1, PAICS, PPHLN1, B3GAT2, LTA, RUVBL1, SRM, IRX5, ACYP2, ACSL4, KRT7, MRPS15, SRPK2, MARCHF2,
AKIP1, PORCN, LHX9, PHF1, NPR3, GMDS, PHKA1, OLIG1, SEZ6, TTC34, PUM3, NKX2-5, SLC43A3, BHLHE41, GINS3, CEP112, MCIDAS, CREB3L3, DBF4, PTX4, TFRC, SDCBP, ZNF205-AS1, ARHGAP36, XKR8,
F8A1, ASCL1, SMCR8, CEP95, AURKC, LIMS3-LOC440895, IGF2BP3, GNB5, EMD, FAM151B, FAAH, FIS1, RCC1, TEDC1, PALM2AKAP2, PAGR1, COL14A1, GLRB, STEEP1, CLN6, RRAS2, GJB7, PPP1R1C, BRPF3, PSMD10,
ATG4A, FAM43A, MT1H, RUBCNL, RPL36A-HNRNPH2, MIR3618, MAST1, AGTRAP, LINC00667, PLAU, C10orf55, MIR320A, BAX, SLC38A5, PRKCQ-AS1, CACNA1C-AS1, HMGA1, NR2F1, BTBD10, GABRE, PACRG, LANCL3, SPSB3, EZR-AS1, C8orf33,
BCL7B, KHDRBS1, TRABD2A, LOC100133286, LINC00482, ESRP1, CHRNA4, UBE2S, WDR90, SPMIP3, HOXD9, COL11A2, PRR23A, PDLIM4, POU5F1B, MED13L, VAX1, SAC3D1, ISL2, PLOD3, LOC100289495, PDE4D, SH2D2A, GSTO2, LTC4S,
RCN3, MIR210, MIR210HG, MAMLD1, CDK6, MEI1, SCARF1, EVA1B, MAPKAPK3, C1RL, CDK9, MLC1, BCDIN3D, GPRASP2, UQCRHL, RAP2C, TCF25, MSANTD3, FKBP9, WWC2-AS2, PLCB4, SOWAHD, ARHGEF1, PTK2B, AHCTF1P1,
KDM1B, LYSMD3, LRRC61, UBE2A, FAM76B, HIVEP2, MMP23A, KIAA1958, BACE1, SSBP2, ADRA2C, ACBD4, COX8C, WDR33, ESS2, PPIG, CAPS2, SORCS3, CACHD1, ESYT3, LRRC71, SFN, ADAM2, RBBP8NL, C10orf67,
RIPOR1, MAGED1, TRPV3, PLGRKT, SLC30A1, ARX, ZNF641, PLSCR1, ANKAR, DRD3, HSD17B6, LOC283692, PLA2G4B, MKNK1-AS1, LOC101054525, CD177, GPR61, TNFRSF13C, ZHX3, COPG1, FABP6, SLC25A35, RANGRF, PPM1D, RIIAD1,
SLC26A6, GLT1D1, RBBP4, AMER1, VARS1, ATP5F1E, CERT1, MRM1, SOBP, PLA2R1, PIP5KL1, LINC00574, BRD7, FAT2, PLEKHB1, FAM131B, AKR7A3, JMJD7-PLA2G4B, MUC3A, MUC3B, KIF4A, MEFV, CDH6, SLC4A9, CDK11A,
ZCCHC18, SPHK2, FGF22, GALNT13, GALNT3, HYCC2, CACNB3, TEPSIN, SLC23A1, RAB3GAP1, ABCD1, CLDN5, CENPO, LINC00664, MNX1, TSPAN4, LOC100132891, WSB1, ZNF33B, EOLA2-DT, LOC440028, MASP2, SBF2-AS1, TRIM13, GBA3,
TMLHE, HPGD, CCNDBP1, CXCR2, SLC9A6, ADGRD2, TUBB3, MRPS34, SGCE, NUCKS1, SH3BGR, LCA5L, CREB1, CCSAP, MIER2, C19orf73, NT5DC2, ZIC3, RHOG, C1GALT1C1, CSRP1, KRT5, MAPK13, ZBTB39, GNL3L,
SCARF2, ZNF341, NTRK1, PLCXD2, DGCR8, TMEM164, CYP11A1, F12, VPS33A, NKX6-1, FJX1, ZFYVE9, MAGEA1, SVBP, SLC7A3, CCDC140, ADAM19, ZNF746, MT1L, MT1M, GLTP, TMEM107, YIPF6, STX11, CLCF1,
SYCE1L, NHS, RNF152, CLIP4, MRPL28, PITX3, ASXL1, TMEM178A, PIGK, GLCCI1, GAREM2, CRCP, CUL4B, SYNDIG1L, TNR, SIX3, LINC00629, GRIK5, IL12RB1, C2orf72, ENTPD2, RHBDL1, ZNF850, PTPN5, ACTL8,
GRIA3, ZBTB42, ZNF775, PPP1R13L, MBNL3, NLRX1, CDC27, APLN, GPRIN2, SHROOM4, FOXB1, ACMSD, NXT2, CLN5, MTAP

Low dna methylation (1307):
ART1, INO80B-WBP1, DRC7, PLA2G6, DDI1, DPH1, FLRT1, SLC38A2, NCOA3, CTSF, PHF20, WBP1, ZRANB2-AS1, NEDD1, NOSIP, IRGQ, ZNF623, NMRAL1, S100A13, VANGL1, TMEM132B, RND2, ALDH1L2, FUS, PEAK1,
SPRNP1, GNPTAB, NPAS2, PDGFD, DNAJB2, PIF1, MLKL, BANF1, APLP1, ZNF644, MED9, FLOT1, OIT3, MIR1180, LY86-AS1, RNF138, MYO1G, NCBP3, ZBTB32, MS4A15, ATF2, INS, MIR133A2, OGG1, ABHD16A,
DEGS2, SMARCD3, ZDHHC8, CCN4, RHOF, EFNA5, ARHGEF3, HTR7, SERPINH1, CAMK1, TPBGL, GUK1, DDX49, SPSB2, PTPRA, LTBP1, ING1, MIA, CSF1, SLC49A3, TPTE2P6, CLDN18, ARVCF, SFTPA2, ZFAND2A,
DUSP23, LYRM1, LINGO1, LOC728613, SPON1, CALHM2, PHYHD1, TNIP2, TCEAL5, ZNF469, TMEM63A, OPTN, MIA-RAB4B, CYP2W1, CLEC4GP1, KAT8, MPG, KIAA1549, GP1BA, B9D1, MFAP1, C8orf44-SGK3, DNAH17-AS1, VPS26A, HOXB7,
NFIA, CHTOP, OR1M1, HOMER3, RP1, SLC5A2, UNC13B, MED18, EXTL3, CYLD, TK1, RGS12, SIGLEC11, TSNAX, NUDC, AQP2, CAMK2N1, TAS1R3, NEK7, NAE1, CEP295, CTSB, PCGF3, TMEM51-AS1, OSBP,
MLF2, ATRX, NUMBL, RYR1, C10orf95, GAMT, NAPA-AS1, KRTAP10-9, RAB40B, HSD17B1, ZPBP2, LAMB3, LOC148413, DNAH3, STRIP1, MEGF6, PVR, BCAT2, ELF2, GEMIN6, NALCN-AS1, PF4, KIAA1656, RLN3, NAPA,
NCK2, ULK1, KCNA6, RELB, SLCO4A1, SH3PXD2A, CDC42EP1, APC, RCC2, BBC3, SEC14L6, TMEM233, NRG1, BIN1, ADAMTS6, AKT2, ENG, MAPK12, ZDHHC24, LOC100132831, SLC29A2, SNHG28, DNAH2, TTBK1, TTC28,
ASF1B, DCST1, CLSTN2, CDKL1, GUSBP2, PRSS50, PIWIL3, PGBD4, CEP44, ABCB5, ZNF732, TSPAN15, OSBPL5, NMRK2, USP31, SYN3, PANX2, FEM1A, RBM19, PHYHIP, ZNF844, CD2BP2, ADARB2-AS1, LINC00899, VIPR2,
ZNF438, PSMG3-AS1, B4GALNT3, NPAP1, PLEKHG1, UNC79, ZBTB7B, LOC440434, SMTN, EYA2, CLMN, KLF11, SIGLEC1, IRF4, HAGHL, PLCB3, H6PD, NIPA1, TJP2, PITPNC1, TRIM54, FECH, NT5C1B-RDH14, MGC16275, TMEM185B,
ATOH8, RUSC2, LINC01630, LOC100506388, PSPH, CACNB4, IFITM10, SLC61A1, PITPNM1, PKD1, DOK6, B3GALT6, RAB35, SDC3, R3HDM4, TSPEAR, VIPR1, SLC25A25, GRIN2A, CDCA7, LIN7A, LDHA, FGF12, MTHFSD, PTPN7,
GPR146, DHRS4L1, C19orf12, NLRC5, LOC493754, OTUD6A, COMMD5, ALKAL1, DDHD1, ZNF362, DHRS4L2, ZFHX3, SNCB, TKT, ZFTRAF1, CACNA1S, TIMP3, KCNS1, CHPF2, E4F1, CYP11B1, TECR, DPPA3, DRD2, KLHL33,
PRLHR, SENP2, FKBP10, KCNAB1, KCTD1, STK10, HUNK, MYOZ1, INTS5, CEP89, TAGAP, MMP1, WTAPP1, MAP3K7CL, WAS, ADPRHL1, CXXC5, SQOR, WDR83, ACTN2, EXTL1, RXFP3, HOXC10, AGMO, KLHDC8B,
PRTG, BAG3, AOC2, PRIMA1, CHST13, MCM6, ITFG2, CDA, ACRBP, S1PR3, PLCH2, SPTAN1, RGS9, FARS2, ZNF787, TESC, AKNAD1, SCUBE2, GUSB, LYRM4, ASB6, RAD9A, THEM4, ZMAT5, NDUFAF6,
POP4, GABRD, PLAC9, LDLRAD1, LTBR, COTL1, CIT, LINC00941, TPT1-AS1, NME5, SNIP1, FKBP1A-SDCBP2, DIRC3, IKZF5, SPATA4, ACAP3, MLN, TAF3, PRSS45P, DNAJC13, GOPC, OTOP2, SLC15A4, GREM1, KCTD19,
CRTC2, HES7, VSIR, PLVAP, PHF13, SLCO2A1, CCDC60, TRAP1, DGLUCY, RDH12, KRT83, TMEM9B, TCAIM, CTBP1, C8orf58, PANX3, ISY1-RAB43, TPTEP1, ZNF724, CABP1, SERTM1, RRP15, TSR3, SLC9A7P1, RSL24D1,
CAND2, JMJD1C, TRPM7, NPRL2, LRRIQ3, SNX21, LDB2, MGC39545, PTPN12, DHX34, HMGXB3, PLAC1, CELF5, CSDC2, DFFA, POTEI, ZNF544, DHRS11, COL5A1, SETDB1, MIR924HG, PLA2G4F, CLASP1, USP19, KPNA5,
NEK9, NMT1, RGS6, HSPB8, ETV3, SLC8A1-AS1, ZNF254, PTPN23, THAP7-AS1, LACTB, YBEY, TNNI2, RBAKDN, COX5A, ZDHHC1, POLR2L, CDS1, FAM234A, POLR3G, SNX8, PIK3CD-AS1, DDI2, ACAN, KRT36, PTOV1-AS1,
FAM47C, FBLN2, TMEM115, PPP1R15A, CCDC40, C1orf122, DOHH, PEX10, STOML3, CRYZL1, PPP2R5D, MEA1, UTRN, POU6F2, TRMT2A, LMBR1L, RILP, INMT, BAZ1A, RETN, ZDHHC14, SEC14L4, CDH12, PRELP, CASTOR1,
APCDD1L, DLAT, CNKSR1, DRC8, DDC, MAML3, NT5C1B, LCN8, OSGIN1, CASKIN2, TCF7L2, ZNF598, SEC22C, PLK3, ASPHD1, TCTN1, AP3M2, KIAA2013, FUT6, JAKMIP3, PHKG2, SIN3B, CDC42EP2, MYH7B, LRRC4B,
CSF2RB, SPACA3, ANKRD11, KLF15, EMID1, WFS1, KRT79, C1orf167, TRPV1, GPR152, LOC440040, NOS1, BNIP3, FBXW11, JRK, OSCP1, RFC3, SAV1, DOC2A, CD207, TST, MRNIP, CCDC71L, CNOT1, KCTD13,
RPS6KA2-IT1, GPR35, PRICKLE2, AFAP1L2, HSPBP1, TRIM5, MUC1, KRT72, NAV1, ZNF335, MMRN2, SLC22A12, SRRM1, VIT, BRDT, NRN1L, CPZ, CWF19L1, SPATA31C2, ZKSCAN5, OSBPL7, METRN, GDF10, RPS6KA1, FNTA,
CRHR2, TNFRSF8, TNS2, DPF1, STUB1, RAB3D, SLC2A5, WDR43, NLRP12, LASP1, TAFA2, MYLK, BIK, NT5DC3, PDXP, XIRP1, SPDYA, LOC339807, TNK2, C12orf56, VGLL4, ITGBL1, BSN, ELMO1, BICRAL,
ATP6V1E1, MYOF, DONSON, CAD, MIR1-1HG, IL17RC, EXOC4, AMN, CASTOR2, PCDHB18P, SYNJ2, PASK, CIDEC, ZNF790, CLK3, MYADML2, CCDC81, ZSCAN10, SPG21, HP1BP3, LRRC14B, CPT1C, SYVN1, LINC02908, LOC100288974,
ERCC1, WDR89, MAF, CSNK1G2, GRAMD1A, CHN2, IRAK2, SLC29A3, CYTH2, GLIPR2, TBC1D4, CTPS2, GARIN2, SPRYD3, TAB2, ABHD17C, FXYD7, PRRT2, MRPL12, AFG3L2, SUV39H2, ATP8B3, VXN, GATD1, VWA5B1,
CHRD, TLCD2, AAMDC, IFFO1, EPHA8, OAS3, PKD1L3, TAGLN, TRIM22, SDCBP2-AS1, KLHL10, ITCH, ZNF547, MGAT1, TRAPPC2B, RGS7BP, SLC6A20, GXYLT2, PSG10P, NCOA1, MACO1, STARD3, A3GALT2, KRT40, PTCD1,
EPHB4, LRCOL1, APBB3, RAB11FIP5, NUBP1, ZYG11B, ZBTB44, ZFP91, DGKZ, ZFP91-CNTF, PTDSS2, NHP2, ODAD2, ZNHIT2, PSMA3-AS1, STK3, ZNF878, MCCC1, RAPGEF6, CCDC170, NOX1, PPP1CB, PRPF40B, LINC00511, KRTAP17-1,
TRIM43B, HABP2, ZNF624, NAA30, GPX2, ARHGAP19, DCAF11, LOC150776, ZMYND12, ZNF329, PRRT3-AS1, FCRLB, DACT3-AS1, RECQL5, GAD2, SLC25A48, BLM, PRKAG3, PPP6C, TRAPPC2L, PPCDC, MBP, PRKCQ, SCAMP5, RBFOX3,
TGM3, TDP1, DYRK1B, USP36, KDM1A, AQP5, ZBTB35, ATF7IP2, TSPAN11, HARS1, BCAR4, MAN1C1, SCN4A, DNAI7, GCKR, SSH1, EFS, DCST2, PPP1R27, FAM228A, CLPSL1, GDF5-AS1, WDR47, RASGRP2, ZNF890P,
AGL, KLHL21, USH2A, ENTR1, APOB, PLEKHA7, SPATA22, ZNF137P, CBFA2T2, MRPL55, HECW2, EFL1P1, NUMA1, HPS5, PTGER1, HIF1A, EXOC3-AS1, UPF1, RESP18, GOLGA6L9, CASP8AP2, ARIH2, CTNS, YLPM1, C11orf68,
ANKFN1, IPCEF1, CNKSR3, STXBP5-AS1, CEP57L1, EXT2, LINC01600, MKNK2, ADAR, AAMP, PLEC, LYN, SNX29P2, FSCN3, PTPRVP, MAP1A, NUCB1, RAB11FIP2, EIF4E, VPS28, SH2B1, ITPA, LOC727751, SLC2A11, TAX1BP3,
SLC35F4, RICTOR, TRPC4AP, LOC150935, ANKDD1A, EMC10, KIF22, FILIP1, KIAA0319L, CARM1, SLX9, LOC100132735, TM6SF2, MOV10L1, DDX42, TDG, JUN, TMC3, VWA7, TSPAN10, NAP1L4, CLPX, GDF5, CYB5R1, TMEM163,
IFT172, DUSP26, C5orf24, ZFP41, KLC1, FBXO41, BLOC1S3, GGA1, KBTBD12, ZNF28, QRFPR, WNT9B, NCSTN, SLC7A7, MAD2L2, TIMP1, SMG1P1, EPS15L1, ANO10, TOM1, CTNNA3, CIRBP, CACNG2, ZNF609, TNS3,
POP7, PRKRIP1, SSU72, HSPB1, RRBP1, AKT1S1, VPS18, LOC440600, FAM99B, FAM110D, SFT2D2, SRC, DHRS4, ATXN10, TBX19, WDR45B, ABCB6, PLIN5, BRF2, SSH3, C14orf132, CMTM7, TMEM134, FAM3D, NLGN4Y,
DYNC2I2, DCUN1D3, ERI2, CPSF2, GUCA1C, GIPR, POLR3H, FBLIM1, FOSL2, SHPK, ELL, MYO18A, CNNM3, ACSS2, CCT3, SULT1A1, CLDN3, CARMN, CAMK2G, KCNQ1, HRC, RHOQ, CYRIA, SLC1A5, ADAMTS2,
RASGEF1A, TVP23C, IL20RB, TRAK1, CGNL1, MKNK1, PSAP, OTUD5, MOB3C, CAB39, HNRNPC, PHEX, WAC, FCHO2, LOC90834, HECTD1, SAMD14, UBAC1, KIF3C, BPI, DEDD, P2RX7, RAET1L, LOC100630923, ANO4,
ZNF287, NFIC, RAB1B, PLIN4, FRMD4B, MIR4745, PRDM15, ACOT11, CDT1, TMEM141, GPATCH2L, NGLY1, MIR548AN, TMEM184A, RAB42, ITGAE, GRAPL, SLC25A37, DRAXIN, SLC37A3, RPS7, KCNC3, CILP2, GET1, ZDHHC5,
SERHL, ASB1, PADI4, KCNJ1, CHLSN, BARX2, HNRNPA2B1, ACTR1A, HTATIP2, STMP1, LGR4, EDEM2, STAC, PLCH1, THSD4, ZNF625-ZNF20, TEKT5, SVIL, MPEG1, AS3MT, IDH3G, CHMP6, CREB3L2, TRARG1, ISY1,
ADRM1, TUBAL3, CD1D, USP12, GAB4, COA3, SHISA6, GMCL2, ZNF581, CHRM4, MLLT1, SH2D5, GALNT11, LRP5L, RRP12, TMEM266, DHX8, KCTD9, ZNF687, BRAT1, SRGAP3, ZNF333, CCDC127, SELENOK, PAQR4,
DISP1, CHRNG, NYAP2, MLXIP, HHATL, UBL7-DT, CFAP157, HSPE1-MOB4, MOB4, PARK7, AASDH, NUDT14, LOC284080, CEP104, CENPV, EOLA1, PILRA, WDR53, MSL2, HSP90AA1, ACER1, TCTN2, STXBP4, SPATA21, SERINC5,
DDX11, PRAME, GCDH, HOXB13, GATAD2A, LSM12, MFSD12, ICAM1, LINC00710, ATF5, SRCIN1, RAX2, CARD11, CLSTN3, KIF25, MIR4751, ZNF324B, TNFRSF12A, PRKAR1B, CD63, CCNQ, RPH3AL, ATP1A4, GLG1, MAP1LC3B2,
CD22, NUCB2, RNF182, FPGT, POLR3D, KIF3A, CRISP2, TMEM43, MIS18BP1, CECR3, ZNF346, SUPV3L1, AGMAT, DNAJC16, GLIS2, ITGAL, TBCE, MTA1, ZNF793, TOGARAM2, CTU2, ALPK3, ZSCAN12P1, KIF14, LOC100631378,
GRSF1, STAMBPL1, TMEM258, RBM47, ADGRL2, NAA80, NTN5, PTGER3, TRIM56, TYMP, CCDC141, PARP15, DGKD, C1orf105, LHFPL6, SNRNP35, PITPNB, U2AF2, PRAG1, ANO1, BSDC1, NKD1, E2F3, TEX9, RIMS2,
CCDC116, MIR4321, LOC100499484, DDX21, ATG9A, RAB11FIP4, CHRND, JAM3, ST3GAL1, THPO, IFT56, LINC00028, FUT7, LONP1, FOCAD, BOD1L1, RUNX3, CHRNA3, NINL, C1orf141, PGM1, FBXW2, RNF41, MARCHF3, BCL7A,
IER3IP1, LY6E-DT, SDE2, KIAA1614, GREB1L, ZNF605, EIF4E3, LOC401557, GNAT1, TMED1, CACNA1E, PHACTR4, KLF6, PEDS1, FAM86JP, CELA2B, DDR2, NPPB, RPS19, PTOV1, RBFADN, PRSS42P, NAALAD2, PSG9, RETREG1,
SLC27A5, PER3, DVL2, ENTPD3-AS1, TLNRD1, GFRA2, SERTAD3, CCDC180, TMEM40, AGT, RANBP3L, ADGRG4, DNAJB12, PSMG3, INO80D, LSP1, ATP13A1, UBR2, PRKCZ, VENTXP1, RGMA, FGD3, FNDC10, SVOP, AKR1B15,
TCL1A, ZBTB9, TCEA3, FAM20C, MIRLET7BHG, GFRA1, KDR, PAN3, PNPLA3, PDCD7, ATXN7L3, SLC25A28, CES4A, EML4, SCNN1D, ARHGAP1, ALDOA, URB2, INPPL1, ADARB2, ASGR2, NELFA, SLC9A4, SFMBT1, FLJ16779,
COL6A2, PKD2L2, ESYT2, NCKAP5L, LOC100507564, DPY19L4, CGN, VMP1, ATP2A1, SHE, SV2B, TCOF1, SIRT7, RRP9, TNNT3, SLC67A1-AS, GLYR1, MORC3, CFAP77, EEF1AKMT1, SPATA6, CNEP1R1, MRPS35, CYB5A, TRMT9B,
HLA-J, ITGB3BP, EBF1, CA12, ENDOD1, CHST8, BEND3, PACS1, CDK15, SCGN, ZZEF1, TMEM179, GHR, CIMIP2B, NCOR2, ZNF284, LINC01550, CLDN2, ACTG2, FAM174B, NAV3, ITSN1, HAR1B, SLC9A7, UNC5B,
HYDIN, TGM2, KDELR3, STAB2, EPB42, IGFALS, DCK, ADIRF, ALDH1L1-AS2, BACE2, ITGA7, SLC38A11, ITGAD, NRDC, RPP25L, ACTA2, ASCC2, CCDC3, DPP9, CNPY1, OSBPL6, CYP27A1, SPDEF, TEKTIP1, GAL3ST1,
TRNP1, MARCHF6, PRRT3, MXRA7, PPP1R12B, TVP23C-CDRT4, SLC35B2, FRY, TMPRSS12, ZBTB16, SCLY, GAS7, CLDN23, DENND5B-AS1, SRP14-DT, KCNIP4, B3GNT8, KLK4, PRDM5, CCDC71, CCDC78, PABPC4, ZNF683, LDB3, VKORC1,
CERK, ADAMTS18, MORC4, IPPK, ZBTB12, SORBS1, HYAL3, NR1D1, NR2C2, ENPP2, CASTOR3P, ARK2N, OR2C3, SLX4, PGLYRP2, RAB11B-AS1, ADAM22, PTN, POLR3E, PPP1R12A, PRMT2IP, PER1, IKBKE, PHLPP1, SYTL4,
LCN12, TTLL2, FLJ40194, NOC2L, DRAP1, CRKL, MYBPC3, TSHZ1, NT5M, NPLOC4, RANBP10, TTLL11, SLC15A1, SLC16A4, GPR157, MIPEPP3, MAPK15, HYAL2, BCL6B, MCUB, FMN2, CCDC66, AKAP12, SCHIP1, SZT2,
SNRNP40, KLC4, NECAP2, ZNF286A, TPRXL, C12orf76, KDM2A

Gene set: Skeletal Muscle Female
